SAMPATRILAT
Homo sapiens, Probes & Drugs

Targets (4):
- ACE (angiotensin I converting enzyme): biochemical pActivity 8.15; cellular pActivity 7.31
- ECE1 (endothelin converting enzyme 1): biochemical pActivity 5.82
- MME (membrane metalloendopeptidase): modulator; biochemical pActivity 8.66
- NPPA (natriuretic peptide A): biochemical pActivity 8.47
